mitotic cytokinesis (GO:0000281)
Drosophila melanogaster, FlyEnrichr library GO Biological Process GeneRIF

Set type: genes linked to the term through PubMed papers that mention both

Genes (13):
cindr dap dlg1 feo neb pav polo Pp1-87B Rab1 Rop sau sti Tudor-SN
